NAD+ ADP-ribosyltransferase activity
Homo sapiens, miEAA, miRPathDB GO Molecular function mature

microRNAs (2):
hsa-miR-4799-5p, hsa-miR-21-5p
